methylmalonyl-CoA mutase activity
Macaca mulatta, Gene Ontology annotations

Catalysis of the reaction: (R)-methylmalonyl-CoA = succinyl-CoA.

Identifier: GO:0004494
Parent terms: is a intramolecular transferase activity
Aspect: molecular function
Evidence codes: IBA biological aspect of ancestor; IEA electronic annotation

Genes annotated directly (1):
- MMUT (methylmalonyl-CoA mutase): enables, IBA; IEA
